# PMC8630779-NIHMS1757901-supplement-6.xlsx-CBTTC SINE 20Kb SV-expr UP-Gene Id

Organism: Homo sapiens
Source: Enrichr library Rummagene signatures
Set type: gene sets mined from supplementary tables of open-access papers
Resource: https://rummagene.com/

Labelled up (21):
- WDR88 (WD repeat domain 88)
- ABHD13 (abhydrolase domain containing 13)
- RELA (RELA proto-oncogene, NF-kB subunit)
- LRRC37A2 (leucine rich repeat containing 37 member A2)
- NAT10 (N-acetyltransferase 10)
- LRRC37B (leucine rich repeat containing 37B)
- TAPBPL (TAP binding protein like)
- SYAP1 (synapse associated protein 1)
- MYCN (MYCN proto-oncogene, bHLH transcription factor)
- MUC5AC (mucin 5AC, oligomeric mucus/gel-forming)
- MIXL1 (Mix paired-like homeobox)
- PARPBP (PARP1 binding protein)
- BIRC7 (baculoviral IAP repeat containing 7)
- TSGA10IP (testis specific 10 interacting protein)
- RAG1 (recombination activating 1)
- LRRC37A (leucine rich repeat containing 37A)
- LRRC37A3 (leucine rich repeat containing 37 member A3)
- PRDX5 (peroxiredoxin 5)
- CNIH2 (cornichon family AMPA receptor auxiliary protein 2)
- NDUFB9 (NADH:ubiquinone oxidoreductase subunit B9)
- OR6X1 (olfactory receptor family 6 subfamily X member 1)

Study: PMC8630779
